Relations of Homo sapiens NANS in MSigDB transcription factor motif sets, through Pathway Commons

NANS has its expression controlled by ATF1; ATF6; ELK1; ETS1; GABPB1; HIF1A; HSF1; HSF2; PITX2; STAT5B.